Disease: optic atrophy 11
Species: Xenopus tropicalis
Database: Alliance of Genome Resources disease annotations
Description: An optic atrophy characterized by delayed psychomotor development, intellectual disability, ataxia, optic atrophy, and leukoencephalopathy consistent with mitochondrial dysfunction that has material basis in homozygous or compound heterozygous mutation in the YME1L1 gene on chromosome 10p12.1.
Identifier: DOID:0111436
Synonyms: OPA11
Parent terms: is a autosomal recessive disease; is a Hereditary Optic Atrophies
Evidence codes: IEA electronic annotation

Associated genes (1):
- yme1l1 (YME1 like 1 ATPase): implicated via orthology, IEA based on YME1L1 (Hsa)
